Organism: Saccharomyces cerevisiae
Source: YeastEnrichr library GO Biological Process 2018
Set type: genes annotated to a Gene Ontology biological process

Genes (11):
- PIL1 (lipid-binding protein PIL1)
- EIS1 (Eis1p)
- SEG1 (Seg1p)
- YPK2 (putative protein kinase YPK2)
- NCE102 (Nce102p)
- SLM2 (phosphatidylinositol 4,5-bisphosphate-binding protein)
- LSP1 (lipid-binding protein LSP1)
- YPK1 (serine/threonine protein kinase YPK1)
- SLM1 (phosphatidylinositol 4,5-bisphosphate-binding protein)
- LPX2 (Lpx2p)
- FHN1 (Fhn1p)

Gene list: eisosome assembly (GO:0070941)
